GO term: iron incorporation into metallo-sulfur cluster
Species: Candida dubliniensis CD36
Database: Gene Ontology annotations
Description: The incorporation of iron into a metallo-sulfur cluster.
Identifier: GO:0018283
Synonyms: iron incorporation into metallo-sulphur cluster
Parent terms: is a iron-sulfur cluster assembly; is a metal incorporation into metallo-sulfur cluster
Aspect: biological process
Evidence codes: IEA electronic annotation

Genes annotated directly (1):
- YFH1 (ferroxidase): acts upstream of or within, IEA
